Organism: Homo sapiens
Source: CellMarker 2.0
Tissue: Fetal kidney
Condition: normal

Marker genes (1):
- OSR1 (odd-skipped related transcription factor 1): experiment (PMID 30789893)

Cell type: Cap mesenchymal cell, Fetal kidney
Papers: Single-cell transcriptomics reveals gene expression dynamics of human fetal kidney development. PLoS biology 2019 (PMID 30789893)
